Organism: Homo sapiens
Source: miEAA, miRPathDB GO Biological process mature

microRNAs (1):
hsa-miR-124-3p

microRNA set: apical constriction
